# PMC3102637-1471-2105-12-99-S2.XLSX-11 Sigpathways In AA P 0 001-Unnamed 24 TEAD1

Organism: Homo sapiens
Source: Enrichr library Rummagene transcription factors
Set type: gene sets mined from supplementary tables of open-access papers
Resource: https://rummagene.com/

Genes (11):
- ADRB1 (adrenoceptor beta 1)
- CHRNB2 (cholinergic receptor nicotinic beta 2 subunit)
- COL11A1 (collagen type XI alpha 1 chain)
- EFNA3 (ephrin A3)
- GALNT11 (polypeptide N-acetylgalactosaminyltransferase 11)
- GNAQ (G protein subunit alpha q)
- GRID2 (glutamate ionotropic receptor delta type subunit 2)
- HRAS (HRas proto-oncogene, GTPase)
- ITGA1 (integrin subunit alpha 1)
- MYL6B (myosin light chain 6B)
- SLC26A3 (solute carrier family 26 member 3)

Study: PMC3102637
